Curated Gene Ontology annotations of one organism
Evidence codes: ISS sequence or structural similarity

host cell cytoplasm (cellular component, GO:0030430)
- O92530 (Genome polyprotein): located in, ISS

host cell endoplasmic reticulum membrane (cellular component, GO:0044167)
- O92530: located in, ISS

host cell lipid droplet (cellular component, GO:0044186)
- O92530: located in, ISS

host cell mitochondrial membrane (cellular component, GO:0044191)
- O92530: located in, ISS

host cell mitochondrion (cellular component, GO:0033650)
- O92530: located in, ISS

host cell nucleus (cellular component, GO:0042025)
- O92530: located in, ISS

host cell plasma membrane (cellular component, GO:0020002)
- O92530: located in, ISS

ATP hydrolysis activity (molecular function, GO:0016887)
- O92530: enables, ISS

ribonucleoside triphosphate phosphatase activity (molecular function, GO:0017111)
- O92530: enables, ISS

Organism: Hepatitis C virus (isolate VN235)
